Plasma cell, Blood, Esophageal Squamous Cell Carcinoma
Homo sapiens, CellMarker 2.0

Cell Ontology: CL:0000786
Papers: Integrated single-cell transcriptome analysis reveals heterogeneity of esophageal squamous cell carcinoma microenvironment. Nature communications 2021 (PMID 34921160)
Tissue: Blood
Condition: Esophageal Squamous Cell Carcinoma

Marker genes (5):
- JCHAIN (joining chain of multimeric IgA and IgM): experiment (PMID 34921160)
- IGHG3 (immunoglobulin heavy constant gamma 3 (G3m marker)): experiment (PMID 34921160)
- IGKC (immunoglobulin kappa constant): experiment (PMID 34921160)
- CD79B (CD79b molecule): experiment (PMID 34921160)
- CD79A (CD79a molecule): experiment (PMID 34921160)
